Gene list: Multiple sulfatase deficiency
Species: Homo sapiens
Database: Enrichr library Rare Diseases GeneRIF ARCHS4 Predictions
Set type: genes associated with a disease
Resource: https://www.ncbi.nlm.nih.gov/gene/about-generif

Genes (200):
ABCD1, ABHD12, ABR, ABTB1, ACP2, ACP5, ADAM8, AMPD3, ANXA11, AP5B1, AP5Z1, APOBR, ARAP1, ARL8A, ARPC4, ARRB2, ATP6AP1, ATP6V0D1, ATP6V1B2, BCL3, C1QA, C1QC, C3AR1, C5AR1, CAMTA2,
CAPG, CCR1, CD14, CD163, CD4, CD63, CD68, CEBPB, CHPF2, CLCN7, CMKLR1, CORO7, CREG1, CSF1R, CST3, CTSA, CTSB, CTSD, CTSH, CTSZ, CYBA, CYTH4, DOK3, DPP7, DRAM1,
EFHD2, EHD1, EMILIN2, ENG, FCER1G, FCGRT, FMNL1, FTH1, FTL, GAA, GAS7, GBA1, GM2A, GMIP, GNAI2, GNS, GPSM3, GRINA, GRN, HCK, HEXA, HEXB, HK3, HLA-A, HLA-B,
HLA-DRB1, HPS1, ICAM1, IFI30, IFNGR2, IL10RB, IL17RA, IRF5, IRF9, ITGAX, ITM2B, KCNAB2, KIAA0513, KIAA0930, LAMP1, LAPTM5, LGALS9, LGMN, LILRA6, LILRB2, LILRB3, LILRB4, LRP10, LRRC25, LSP1,
LY96, MAN2B1, MAN2B2, MGAT1, MVP, MYO9B, NAGK, NAGLU, NAPA, NCF1, NCF1C, NCF2, NCF4, NFAM1, NFKBIE, NINJ1, NPC2, NPL, NUCB1, OAZ1, OGFR, OSCAR, PIK3R5, PILRA, PIP5K1C,
PLAUR, PLD3, PLEKHM2, PLEKHO2, PNPLA6, PPM1M, PPP1R18, PPP1R9B, PRKCD, PSAP, PTAFR, PTK2B, PTPN6, RAB5C, RAB7B, RAPGEF1, RELB, RHOG, RIN3, RNASE1, RNH1, S100A11, SBNO2, SCPEP1, SDF4,
SECTM1, SHKBP1, SIGLEC1, SIGLEC9, SIRPA, SLC15A3, SLC38A10, SLC43A2, SLC66A2, SPHK1, SPI1, SPRYD3, SQOR, STAB1, STAT6, STK40, STXBP2, SUSD6, TBXAS1, TCIRG1, TFE3, TGFB1, TGOLN2, THEMIS2, TLR2,
TMBIM1, TMEM127, TNFRSF14, TNFRSF1A, TNFRSF1B, TNFSF12, TNFSF13, TNIP1, TOLLIP, TOM1, TPCN1, TPP1, TRAPPC14, TSPAN4, TSPO, TYMP, TYROBP, UNC93B1, USF2, VASP, VSIR, WAS, WBP2, YPEL3, ZYX
